microRNA: mmu-miR-6984-3p
Species: Mus musculus
Database: DIANA-TarBase v9

Targets supported by HITS-CLIP (1):
- Iws1 (IWS1, SUPT6 interacting protein)
